DNA replication-dependent chromatin disassembly
Sus scrofa, Gene Ontology annotations

The disruption of nucleosomes during DNA replication to allow the replication machinery to access the DNA.

Identifier: GO:0140889
Parent terms: is a chromatin organization
Aspect: biological process
Evidence codes: IEA electronic annotation

Genes annotated directly (3):
- ACRBP (acrosin binding protein): involved in, IEA
- DAXX (death domain associated protein): involved in, IEA
- ING5 (inhibitor of growth family member 5): involved in, IEA
